Organism: Bos taurus
Source: Gene Ontology annotations
Aspect: biological process
Evidence codes: IEA electronic annotation

Genes annotated directly (1):
- DRD3 (dopamine receptor D3): involved in, IEA

GO term: prepulse inhibition
The process in which a startle magnitude is reduced when the startling stimulus is preceded by a low-intensity prepulse.
Identifier: GO:0060134
Synonyms: pre-pulse inhibition
Parent terms: is a negative regulation of response to external stimulus; part of startle response
